Organism: Homo sapiens
Source: ChEA3 tissue library, other lower GI
Content: genes co-expressed with the factor in samples of this tissue

Co-expressed genes (300):
ALOXE3, CNN2P9, HTR1B, GABRA5, DDX11L2, NETO1, FOXB2, RP11-385M4.2, GJD3, CITED2, RAB3B, RP11-310H4.6, RP11-730A19.9, PLBD2, TBC1D3, CTAGE13P, SPOCK1, AC090602.2, GJA3, RP1-13D10.2, CYP2F2P, RTN3P1, TGFBI, MAPRE1P1, FAM131C,
ST6GALNAC5, ALDH1L2, SERTM2, NEUROG2, FAM124A, RP1-102G20.2, FOXD4L3, PPIAP17, FBLN5, CBY3, AC074121.4, AC015977.5, CBS, UBE2V1, FAM43A, AC016724.6, HINT1P1, CDKN1A, TRIM80P, RPL35AP15, CYP26C1, CDC42EP3, CACNG7, TPP1, HS3ST3A1,
ALDOAP1, MARCHF4, DPY19L2P5, HSPB6, SCN8A, NMNAT1P2, RP11-227D13.2, CTD-2057J6.1, AC004066.2, PSG1, ULBP2, HMGB1P13, LLNLR-271C9.1, NIFKP1, KRT8P32, OPN1MW2, ZMAT3, RP11-382A20.1, SPOCD1, EDA2R, RP11-471N19.1, LTBP2, SERINC4, AC068134.10, RP11-466J24.1,
FAM167A, FMN2, OR10G4, FADS2, SPDYE14, VAT1L, RP11-589M4.4, F2RL2, CUX1, RP11-710N8.3, CGB7, F2R, RP6-186E3.1, OR10G9, OPN1MW3, SLC1A5, SULF1, GOLGA7, SLC6A5, TSSK6, PCDHGB7, MKX, TIMP2, ADM2, ANTXR1,
SLC6A9, GNMT, RP11-344N17.12, SDAD1P2, AC000078.5, PMPCAP1, KRT8P5, IMPDH1P11, SLC9A1, TBC1D3D, DKK3, LOX, RP11-552J9.12, KRTAP10-2, AC006987.4, FAM180A, RASL11B, RP11-760D2.13, IL20, LOXL2, FEZF1, RP11-407A16.1, KRT8P30, GARS1, SYPL2,
LAMA1, MAGOH3P, CALD1, KRT18P68, SHC3, STC2, RP11-206P5.2, TMEM35A, RP11-362A1.2, ARHGAP23P1, RP11-172C16.4, KCND2, NMNAT1P4, TSSK1A, ARHGAP23, PTHLH, RP11-368P15.2, HCN2, KLF17P2, RP11-731J8.1, OFD1P1Y, RP11-350O14.18, SUCLG2P2, SIGLEC18P, KRT85,
ST6GALNAC4P1, RAI14, RP11-781E19.1, EEF1A1P36, OR10G8, NCKIPSD, SZRD1, CREB3L2, SUCLA2P2, MAFG, PATL1, TNFRSF19, SNX5P1, SPRED2, ETV5, FHL2, CTIF, PDGFRB, MT-ND1, EPAS1, CDH13, RPS26P15, PCDHGA12, FBXO10, KREMEN2,
RP11-48O20.5, RP11-577H5.5, SLC7A11, SST, INTS15, PCDHGA3, WFS1, PCDHGB5, UNC5B, SUCLA2P1, PCDHGB1, ZFP36L1, MRPL10, USB1, PRDM12, ASAP1, DRAM1, RP11-458I7.1, SCD, GBA1, OXTR, RP11-560O20.1, ATOSB, VAX2, AC090286.2,
HMSD, MAMLD1, FBXL9P, MMP2, KRT36, RP5-1142J19.2, MTND4P33, RP11-552E4.2, RP11-212D19.4, TEX261, CAPZB, CRISPLD2, MFAP4, S1PR3, CPSF4L, MTND4P14, AXL, AFAP1, GPR176, WWC3, SLC7A3, PCDHGB2, OR2S1P, MBOAT7, SP2,
DNM1P34, ULBP3, INSYN2B, KCNS1, SPMAP2L, GALNS, ELFN2, MMP14, TOPAZ1, RP4-614C10.1, CTD-2105E13.6, GDF1, ADRA1D, APBA1, RAB7A, ADORA1, VGF, OLFML2A, AC009336.19, PCDHGA11, DHCR7, NID2, GORASP2, RPL22P11, P4HA3,
GOLGA8VP, MICD, XPOT, XRCC6P2, ZBTB4, KRTAP5-9, HTR2B, AC008522.1, RPL13AP5, VASN, PRKCA, BACE1, NT5E, HBZP1, RPS26P6, TGFB1, RP11-381E24.1, RCN3, TFE3, OFD1P15Y, ABHD4, RP11-339B21.8, CLPSL2, GS1-184P14.2, GPNMB,
ZYX, TULP3, NID1, DUSP7, ZNF281, PCDHGA9, RP11-344N17.11, SSC5D, RAB11FIP5, STXBP1, OR7M1P, RP11-438E8.2, MEPE, TRAM2, CHST2, PCDHGA1, RPL12P21, CH507-42P11.2, RP11-216L13.17, HSD17B1P1, STS, CTB-60B18.22, PPM1AP1, NKX6-1, WNT5A

Transcription factor: SOX30 (SRY-box transcription factor 30)
